microRNA set: steroid hormone binding (GO:1990239)
Species: Homo sapiens
Database: miEAA, GO Annotations indirect mature

microRNAs (163):
hsa-miR-4524a-3p, hsa-miR-125b-1-3p, hsa-miR-6753-5p, hsa-miR-6768-5p, hsa-miR-6845-3p, hsa-miR-183-5p, hsa-miR-329-3p, hsa-miR-196a-3p, hsa-miR-4701-5p, hsa-miR-4778-3p, hsa-miR-20a-5p, hsa-miR-196a-5p, hsa-miR-3685, hsa-miR-6720-5p, hsa-miR-155-5p, hsa-miR-6806-3p, hsa-miR-1279, hsa-miR-519d-3p, hsa-miR-192-3p, hsa-miR-374b-5p, hsa-miR-377-3p, hsa-miR-6833-3p, hsa-miR-4793-3p, hsa-miR-5692b, hsa-miR-4786-3p,
hsa-miR-3155b, hsa-miR-505-5p, hsa-miR-4524b-3p, hsa-miR-122-5p, hsa-let-7b-5p, hsa-miR-182-5p, hsa-miR-3928-5p, hsa-miR-6873-3p, hsa-miR-18a-5p, hsa-miR-5003-5p, hsa-miR-4282, hsa-miR-23b-3p, hsa-miR-26b-5p, hsa-miR-1277-5p, hsa-miR-181a-2-3p, hsa-miR-590-3p, hsa-miR-340-5p, hsa-miR-4672, hsa-miR-130b-3p, hsa-miR-3182, hsa-miR-197-3p, hsa-miR-4764-5p, hsa-miR-133a-5p, hsa-miR-4795-3p, hsa-miR-6800-3p,
hsa-miR-93-3p, hsa-miR-511-3p, hsa-miR-4714-3p, hsa-miR-6826-3p, hsa-miR-26a-5p, hsa-miR-5580-3p, hsa-miR-3609, hsa-miR-548ah-5p, hsa-miR-520d-5p, hsa-miR-1281, hsa-miR-1237-3p, hsa-miR-593-5p, hsa-miR-548s, hsa-miR-5692c, hsa-miR-5590-5p, hsa-miR-1263, hsa-miR-4699-3p, hsa-miR-93-5p, hsa-miR-3941, hsa-miR-211-5p, hsa-miR-127-5p, hsa-miR-3124-3p, hsa-miR-4446-5p, hsa-miR-99a-5p, hsa-miR-3162-5p,
hsa-miR-155-3p, hsa-miR-30d-5p, hsa-miR-384, hsa-miR-942-5p, hsa-miR-20b-5p, hsa-miR-4435, hsa-miR-320a-3p, hsa-miR-4646-3p, hsa-miR-4256, hsa-miR-19b-3p, hsa-miR-496, hsa-miR-4755-3p, hsa-miR-2355-3p, hsa-miR-4781-3p, hsa-miR-3160-5p, hsa-miR-3622a-5p, hsa-miR-335-5p, hsa-miR-6512-3p, hsa-miR-5006-3p, hsa-miR-6795-3p, hsa-miR-449b-3p, hsa-miR-588, hsa-miR-106a-5p, hsa-miR-4750-3p, hsa-miR-4286,
hsa-miR-4528, hsa-miR-6832-5p, hsa-miR-3909, hsa-miR-92a-3p, hsa-miR-411-5p, hsa-miR-151b, hsa-miR-4423-3p, hsa-miR-138-5p, hsa-miR-106b-5p, hsa-miR-4652-3p, hsa-miR-10a-5p, hsa-miR-137-3p, hsa-miR-100-5p, hsa-miR-6131, hsa-miR-6817-3p, hsa-miR-4433b-5p, hsa-miR-618, hsa-miR-362-3p, hsa-miR-3155a, hsa-miR-4768-5p, hsa-miR-204-5p, hsa-miR-369-3p, hsa-miR-660-3p, hsa-miR-623, hsa-miR-6757-5p,
hsa-miR-466, hsa-miR-17-5p, hsa-miR-603, hsa-miR-544a, hsa-miR-374a-5p, hsa-miR-6823-5p, hsa-miR-144-3p, hsa-miR-7110-3p, hsa-miR-1179, hsa-miR-5088-3p, hsa-miR-6849-3p, hsa-miR-5186, hsa-miR-3187-3p, hsa-miR-3130-3p, hsa-miR-6852-3p, hsa-miR-5193, hsa-miR-6875-3p, hsa-miR-1250-5p, hsa-miR-524-5p, hsa-miR-484, hsa-miR-126-5p, hsa-miR-5582-5p, hsa-miR-190a-3p, hsa-miR-5586-5p, hsa-miR-4746-3p,
hsa-miR-4796-3p, hsa-miR-22-3p, hsa-miR-193b-3p, hsa-miR-124-3p, hsa-miR-1911-3p, hsa-miR-8485, hsa-miR-6868-3p, hsa-miR-4755-5p, hsa-miR-32-5p, hsa-miR-151a-5p, hsa-miR-421, hsa-miR-4716-5p, hsa-miR-526b-3p
